MENTAL RETARDATION, X-LINKED, SNYDER-ROBINSON TYPE
Homo sapiens, DisGeNET, curated associations

UMLS: C0796160
Class: Disease or Syndrome

Associated genes (4):
- SMS (spermine synthase): score 0.80; CLINGEN, CTD, GENOMICS_ENGLAND, UNIPROT; 18 papers
- IGF2 (insulin like growth factor 2): score 0.31; GENOMICS_ENGLAND; 1 papers
- PLAG1 (PLAG1 zinc finger): score 0.30; GENOMICS_ENGLAND; 1 papers
- HMGA2 (high mobility group AT-hook 2): score 0.30; GENOMICS_ENGLAND; 1 papers
